Meiotic cells, Testicle
Homo sapiens, singleCellBase

Papers: High-resolution analysis of germ cells from men with sex chromosomal aneuploidies reveals normal transcriptome but impaired imprinting
Tissue: Testicle

Markers, PMID 31462300 (2):
MEIOB, SYCP3
